Set: tfiis
Species: Homo sapiens
Database: Harmonizome dataset GeneRIF Biological Term Annotations
Set type: biological term
Association: gene-biological term associations from literature-supported statements describing functions of genes
Measurement: association by literature curation

Genes (7):
TCEA2 TCEA1 UBR5 POLR2A RECQL5 RNF20 CDK9
